Organism: Homo sapiens
Source: ChEA3 tissue library, circulatory
Content: genes co-expressed with the factor in samples of this tissue

Co-expressed genes (300):
UBE2L6, CCDC71, NAXD, COQ5, CMTR1, TRIM21, C2orf42, XPC, FAF2, REXO4, ZNF425, RUSF1, MIPEP, ANKRD24, PREB, DDX49, TAPBPL, CCDC51, STAT1, ABHD16A, PYROXD2, SIL1, DHRS4, PLEKHO2, UNC93B1,
POLDIP3, PCGF1, TMCO4, AARS1, SLC25A38, SPTLC1, RBCK1, ZNF311, KIF7, MICU1, FARSA, PJA1, DCTN1, CDK20, PPIB, PARP3, DNPEP, MROH8, EIF3G, TMEM115, DOLK, TAB1, SUPT5H, PIP4K2B, COPG1,
METAP1D, RIPK1, CCDC102A, IRF2BP1, MAD1L1, RNF40, TTLL1, HPS1, STK16, USP19, PSMB8, IP6K1, DNAJB2, PARS2, CSF1, SPESP1, ASMTL, STX5, TM9SF1, TAP1, ZNF502, NMT1, STX18, SLC39A1, AC009237.8,
RP11-686D22.7, ETV7, SLC25A28, RUFY1, RNF31, METTL13, OS9, TSSK5P, MON1A, GET3, PARP10, TMEM42, TSSC4, HIRA, WARS1, MUL1, TRIP6, SUPT6H, DNALI1, FAM50B, SND1, AKAP17A, NRBP1, ABCF3, HMGCL,
GTF2F1, UBFD1, LY6E, LMAN2, GMPR2, ZNF689, EVC2, TBL2, COG4, ANO7L1, DAXX, THAP7, SNAPC2, FBXO8, PLEKHF1, SNX17, NFKBIL1, LZTS2, ZNF287, CACTIN, RHBDD3, BATF2, CBX8, SHISA5, AMOTL2,
OSCP1, PNMA6A, AP3D1, GSPT2, PRKAG1, SCYL1, TMEM9, MIGA2, GOLGA1, BCL2L13, ZNF646, RNF112, SHFL, LMF1, DHX58, TXNRD3, QSOX1, ANKS6, MYDGF, KCNG2, ARPC4-TTLL3, DDOST, MKRN2, LRRC27, MAEA,
EARS2, OSBPL5, VPS11, PI4K2A, XAB2, ALG1, FTSJ3, ZBTB22, TM9SF4, SMG8, PANK4, DNAJB12, SERINC4, SART1, NSMCE1, ZNF319, WDR25, P4HB, RP11-453E17.3, GCC1, KATNIP, DCTD, RP11-1212A22.4, SARS1, GPSM1,
MRPL58, TECTA, RTL6, PTCHD3P1, RMDN3, FKBP8, MTX1, AGTRAP, HS6ST1, POLR3D, AP2M1, OGFR, SMARCD2, TSPAN4, TADA2B, TYW1, PSEN2, ZNF653, STX1A, MTCH1, CDIPT, DNAL4, ABCD1, PEX11B, LARS2,
TRAPPC14, AVPI1, ZFP41, SV2A, IFT46, TRIM6, VPS39, DDX31, TWNK, ZNF777, UBL7, FADD, TRADD, TTLL11, STRN4, SLC43A1, PEPD, EXOC7, IRF9, IL17RC, FICD, IFITM1, UBQLNL, IFI35, ATF4,
PPP1R18, TBC1D2B, AHRR, TRIM22, PSME1, ZNFX1, ADPRS, PHRF1, B3GNT9, TRIM35, RNH1, PLPP6, VPS16, SMIM20, ATP13A1, SOX30, PLRG1, YIPF3, TRIM26, SLC39A7, STUB1, RNF25, WDR46, RP11-686D22.3, BTN3A3,
ATG4D, PHF23, BTN3A1, KCTD5, NHLRC1, TEKT5, DDX41, SEC61A1, ZER1, INTS5, NAIF1, MVP, CPO, PPP1R9B, KLHL22, C14orf93, CTB-50L17.10, GUK1, NAPA, DNAJC14, YAE1, CPLANE2, RNF185, TCFL5, HLA-C,
LAP3, SEC13, ZDHHC7, SQSTM1, TTC9C, IFT140, LRRFIP1P1, HEXIM2, WIPI1, TAP2, CDNF, BOD1, UFSP1, LASP1, L3MBTL2, CCDC134, ZNF304, SECTM1, CRAT, DHX16, POMT1, BIN1, COPE, DNAJA3, ARAP1

Transcription factor: TRAFD1 (TRAF-type zinc finger domain containing 1)
